GO term: renal system process
Species: Macaca mulatta
Database: Gene Ontology annotations
Description: An organ system process carried out by any of the organs or tissues of the renal system. The renal system maintains fluid balance, and contributes to electrolyte balance, acid/base balance, and disposal of nitrogenous waste products. In humans, the renal system comprises a pair of kidneys, a pair of ureters, urinary bladder, urethra, sphincter muscle and associated blood vessels; in other species, the renal system may comprise related structures (e.g., nephrocytes and malpighian tubules in Drosophila).
Identifier: GO:0003014
Synonyms: excretory system process
Parent terms: is a system process
Child terms with annotated genes: renal system process involved in regulation of systemic arterial blood pressure (1); renal water homeostasis (14); pressure natriuresis (1); renal sodium ion transport (11); renal water transport (4); regulation of urine volume (7); micturition (4); renal absorption (32); renal filtration (12); renal tubular secretion (8)
Aspect: biological process
Evidence codes: IBA biological aspect of ancestor; IEA electronic annotation

Genes annotated directly (5):
- AGT (angiotensinogen): involved in, IEA
- CLCN5 (chloride voltage-gated channel 5): involved in, IBA; IEA
- LGMN (legumain): involved in, IEA
- SLC4A5 (solute carrier family 4 member 5): involved in, IBA
- TRPV5 (transient receptor potential cation channel subfamily V member 5): involved in, IEA

Further genes annotated to more specific terms (65):
- ABCG2 (ATP binding cassette subfamily G member 2)
- ADCY2 (adenylate cyclase 2)
- ADCY4 (adenylate cyclase 4)
- ADCY7 (adenylate cyclase 7)
- ADM (adrenomedullin)
- ADM2 (adrenomedullin 2)
- ADM5 (adrenomedullin 5 (putative))
- AMN (amnion associated transmembrane protein)
- AQP2 (aquaporin 2)
- AQP6 (aquaporin 6)
- ATP6V0A4 (ATPase H+ transporting V0 subunit a4)
- ATP6V1B1 (ATPase H+ transporting V1 subunit B1)
- AVPR2 (arginine vasopressin receptor 2)
- CD34 (CD34 molecule)
- CHRNA3 (cholinergic receptor nicotinic alpha 3 subunit)
- CHRNB4 (cholinergic receptor nicotinic beta 4 subunit)
- CLCNKB (chloride voltage-gated channel Kb)
- CLDN16 (claudin 16)
- CLDN19 (claudin 19)
- CLDN4 (claudin 4)
- CLN3 (CLN3 lysosomal/endosomal transmembrane protein, battenin)
- CYP4F11 (cytochrome P450 family 4 subfamily F member 11)
- EDN1 (endothelin 1)
- EDNRA (endothelin receptor type A)
- EDNRB (endothelin receptor type B)
- GSN (gelsolin)
- H9H2V9
- HAS2 (hyaluronan synthase 2)
- HNF1A (HNF1 homeobox A)
- HYAL2 (hyaluronidase 2)
- INPP5K (inositol polyphosphate-5-phosphatase K)
- ITGA3 (integrin subunit alpha 3)
- JCHAIN (joining chain of multimeric IgA and IgM)
- KCNMA1 (potassium calcium-activated channel subfamily M alpha 1)
- KCNQ1 (potassium voltage-gated channel subfamily Q member 1)
- KIRREL1 (kirre like nephrin family adhesion molecule 1)
- KLHL3 (kelch like family member 3)
- LOC694289
- LOC703259
- MAGED2 (MAGE family member D2)
- MCAM (melanoma cell adhesion molecule)
- MYO1E (myosin IE)
- NHERF1 (NHERF family PDZ scaffold protein 1)
- OXSR1 (oxidative stress responsive kinase 1)
- PRKACA (protein kinase cAMP-activated catalytic subunit alpha)
- PRKAR1A (protein kinase cAMP-dependent type I regulatory subunit alpha)
- PRKAR1B (protein kinase cAMP-dependent type I regulatory subunit beta)
- PRKAR2A (protein kinase cAMP-dependent type II regulatory subunit alpha)
- PRKAR2B (protein kinase cAMP-dependent type II regulatory subunit beta)
- PTH (parathyroid hormone)
- PTH1R (parathyroid hormone 1 receptor)
- SCN11A (sodium voltage-gated channel alpha subunit 11)
- SLC12A3 (solute carrier family 12 member 3)
- SLC22A6 (solute carrier family 22 member 6)
- SLC5A1 (solute carrier family 5 member 1)
- SLC5A2 (solute carrier family 5 member 2)
- SLC5A4 (solute carrier family 5 member 4)
- SLC6A18 (solute carrier family 6 member 18)
- STK39 (serine/threonine kinase 39)
- SULF1 (sulfatase 1)
- SULF2 (sulfatase 2)
- TBC1D8B (TBC1 domain family member 8B)
- WFS1 (wolframin ER transmembrane glycoprotein)
- WNK3 (WNK lysine deficient protein kinase 3)
- WNK4 (WNK lysine deficient protein kinase 4)
